Pneumocystis carinii: curated Gene Ontology annotations
Source: UniProt-GOA
Evidence codes: EXP inferred from experiment; IDA direct assay; IGI genetic interaction; IMP mutant phenotype; IPI physical interaction; ISS sequence or structural similarity; NAS non-traceable author statement

ATP binding (molecular function, GO:0005524)
- rad51 (DNA repair protein RAD51 homolog): enables, ISS

ATP hydrolysis activity (molecular function, GO:0016887)
- TEF3 (Elongation factor 3): enables, ISS
- P43239 (Actin-1): enables, ISS

ATP-dependent activity, acting on DNA (molecular function, GO:0008094)
- rad51: enables, ISS

ATP-dependent protein binding (molecular function, GO:0043008)
- MKP1 (Mitogen-activated protein kinase 1): enables, IPI with UniProtKB:Q12224 PMID:10889467

DNA binding (molecular function, GO:0003677)
- Q870J1 (HMG-box protein STE11): enables, NAS PMID:12909353

DNA strand exchange activity (molecular function, GO:0000150)
- rad51: enables, ISS

GTPase activity (molecular function, GO:0003924)
- TUB1 (Tubulin alpha chain): enables, ISS
- TUB-A (Tubulin alpha chain): enables, ISS

MAP kinase activity (molecular function, GO:0004707)
- MKP2 (Mitogen-activated protein kinase 2): enables, IDA PMID:9688951
- MKP1: enables, IDA PMID:10564487

cytochrome-c oxidase activity (molecular function, GO:0004129)
- P29163 (Cytochrome c oxidase subunit 2): enables, ISS

double-stranded DNA binding (molecular function, GO:0003690)
- rad51: enables, ISS

histone H3K56 acetyltransferase activity (molecular function, GO:0032931)
- Rtt109 (Histone acetyltransferase Rtt109): enables, IDA PMID:20656950; enables, IGI with UniProtKB:Q07794 PMID:20656950

histone acetyltransferase activity (molecular function, GO:0004402)
- Rtt109: enables, EXP PMID:20656950

metallopeptidase activity (molecular function, GO:0008237)
- ADAM (A disintegrin and metalloprotease): enables, IDA PMID:19451239

protein serine kinase activity (molecular function, GO:0106310)
- MKP2: enables, EXP PMID:9688951
- MKP1: enables, EXP PMID:10564487

protein-lysine-acetyltransferase activity (molecular function, GO:0061733)
- Rtt109: enables, EXP PMID:20656950

single-stranded DNA binding (molecular function, GO:0003697)
- rad51: enables, ISS

MAPK cascade (biological process, GO:0000165)
- MKP1: involved in, IDA PMID:10564487

cellular component organization (biological process, GO:0016043)
- MKP1: involved in, IMP PMID:10564487

mitotic cell cycle G1 arrest in response to pheromone (biological process, GO:0000751)
- MKP2: involved in, NAS PMID:9688951

positive regulation of growth rate (biological process, GO:0040010)
- MKP1: involved in, IMP PMID:10564487

regulation of DNA-templated transcription (biological process, GO:0006355)
- Q870J1: involved in, NAS PMID:12909353

response to oxidative stress (biological process, GO:0006979)
- MKP1: involved in, IDA PMID:10564487

response to pheromone (biological process, GO:0019236)
- MKP2: involved in, IDA PMID:12965219

signal transduction (biological process, GO:0007165)
- MKP2: involved in, IMP PMID:12965219

cytoplasm (cellular component, GO:0005737)
- TEF3: located in, ISS
- TRR1 (Thioredoxin reductase): located in, ISS

mitochondrial inner membrane (cellular component, GO:0005743)
- P29163: located in, ISS

nucleus (cellular component, GO:0005634)
- Rtt109: located in, ISS
- MKP2: located in, ISS
